# Bisoprolol Action Pathway

Organism: Rattus norvegicus
Source: SMPDB, Enrichment Map gene sets
Note: members projected from human orthologs

Genes (39):
Kcnj8, Kcnd3, Scn5a, Kcnj5, Kcnj2, Kcnj11, Atp1b2, Abcc9, Cacna2d2, Hcn4, Kcnj3, Kcnh2, Slc8a1, Atp1b3, Atp1b1, Dlg1, Adrb1, Cacna1c, Kcnj4, Cacna1h, Kcnq1, Kcne1, Cacna1g, Snta1, Kcne2,
Atp1a3, Sntb1, Atp1a2, Kcnk1, Cacnb1, Atp1a1, Atp2a2, Abcc8, Kcna5, Fxyd2, Prkaca, Atp1a4, Chrm2, Tpm2

Identifier: SMP0000300
